Organic anion transporter F (SLCO1C1)
Therapeutic Target Database, literature-reported target

Gene: SLCO1C1
Synonyms: Thyroxine transporter; Solute carrier organic anion transporter family member 1C1; Solute carrier family 21 member 14; SLC21A14; Organic anion-transporting polypeptide 14; Organic anion transporter polypeptide-related protein 5; OATPRP5; OATPF; OATP1C1; OATP14; OATP-F; OATP-14; OAT-RP-5
Function: Mediates the Na(+)-independent high affinity transport of organic anions such as the thyroid hormones thyroxine (T4) and rT3. Other potential substrates, such as triiodothyronine (T3), 17-beta-glucuronosyl estradiol, estrone-3-sulfate and sulfobromophthalein (BSP) are transported with much lower efficiency. May play a significant role in regulating T4 flux into and out of the brain (By similarity).

Drugs by highest clinical status
Investigative: [3H]estrone-3-sulphate (modulator)
